Organism: Mus musculus
Source: Gene Ontology annotations
Aspect: molecular function
Evidence codes: IBA biological aspect of ancestor; IDA direct assay; IEA electronic annotation; IMP mutant phenotype; ISO sequence orthology; ISS sequence or structural similarity

Genes annotated directly (5):
- Slc25a31 (solute carrier family 25 (mitochondrial carrier; adenine nucleotide translocator), member 31): enables, IEA; ISS; IBA; ISO
- Slc25a4 (solute carrier family 25 (mitochondrial carrier, adenine nucleotide translocator), member 4): enables, IDA PMID:31341297; IMP PMID:31618756; IEA; IBA; 1 more
- Slc25a42 (solute carrier family 25, member 42): enables, ISS; ISO
- Slc25a5 (solute carrier family 25 (mitochondrial carrier, adenine nucleotide translocator), member 5): enables, IDA PMID:31341297; IMP PMID:31618756; IEA; IBA
- Slc35b1 (solute carrier family 35, member B1): enables, IEA; ISO

GO term: ATP:ADP antiporter activity
Catalysis of the reaction: ATP(out) + ADP(in) = ATP(in) + ADP(out).
Identifier: GO:0005471
Synonyms: adenine nucleotide translocase; ADP/ATP carrier protein; ADP/ATP translocase; ATP/ADP exchange; ATP/ADP exchanger
Parent terms: is a ATP transmembrane transporter activity; is a ADP transmembrane transporter activity; is a antiporter activity
